PBK
Homo sapiens, miEAA, NPInter mature

microRNAs (23):
hsa-miR-1183, hsa-miR-1264, hsa-miR-224-3p, hsa-miR-3156-5p, hsa-miR-3163, hsa-miR-449c-3p, hsa-miR-522-3p, hsa-miR-548a-5p, hsa-miR-548b-3p, hsa-miR-548c-3p, hsa-miR-548d-3p, hsa-miR-548h-5p, hsa-miR-548i, hsa-miR-548j-5p, hsa-miR-548k, hsa-miR-548n, hsa-miR-548t-5p, hsa-miR-548w, hsa-miR-559, hsa-miR-582-3p, hsa-miR-600, hsa-miR-616-3p, hsa-miR-641
